Relations of Homo sapiens SEC22A in curated interaction databases, through Pathway Commons

SEC22A interacts with ADGRG3 (IntAct/BioGRID) [PMID 32296183]; AQP6 (IntAct/BioGRID) [PMID 32296183]; ASGR2 (IntAct/BioGRID) [PMID 32296183]; ATP6AP2 (IntAct/BioGRID) [PMID 32296183]; BIK (IntAct/BioGRID) [PMID 32296183]; BNIP3 (IntAct/BioGRID) [PMID 32296183]; C10orf67 (IntAct/BioGRID) [PMID 32296183]; C16orf54 (IntAct/BioGRID) [PMID 32296183]; C16orf92 (IntAct/BioGRID) [PMID 32296183]; CALN1 (IntAct/BioGRID) [PMID 32296183]; CANX (BioGRID) [PMID 35271311]; CD207 (IntAct/BioGRID) [PMID 32296183]; CD300A (IntAct/BioGRID) [PMID 32296183]; CD7 (IntAct/BioGRID) [PMID 32296183]; CD74 (IntAct/BioGRID) [PMID 32296183]; CFTR (IntAct) [PMID 26618866]; CGREF1 (BioGRID) [PMID 33961781]; CISD2 (IntAct/BioGRID) [PMID 32296183]; CLEC10A (IntAct/BioGRID) [PMID 32296183]; CLEC12B (IntAct/BioGRID) [PMID 32296183]; CLEC2D (IntAct/BioGRID) [PMID 32296183]; CLEC7A (IntAct/BioGRID) [PMID 32296183]; CREB3L1 (IntAct/BioGRID) [PMID 32296183]; CYB561 (IntAct/BioGRID) [PMID 32296183]; CYBRD1 (IntAct/BioGRID) [PMID 32296183].
SEC22A interacts with DDIT4L (IntAct/BioGRID) [PMID 32296183]; DIABLO (IntAct/BioGRID) [PMID 32296183]; DSP (IntAct/BioGRID) [PMID 26496610]; DTX2 (IntAct/BioGRID) [PMID 21516116, 25416956, 32296183]; EDA (IntAct/BioGRID) [PMID 25416956, 31515488, 32296183]; ELOVL4 (IntAct/BioGRID) [PMID 32296183]; ERLIN1 (IntAct/BioGRID) [PMID 25416956, 32296183]; ERVFRD-1 (IntAct/BioGRID) [PMID 32296183]; FAM174A (IntAct/BioGRID) [PMID 32296183]; FAM209A (IntAct/BioGRID) [PMID 32296183]; FATE1 (IntAct/BioGRID) [PMID 25416956, 32296183]; FUT3 (IntAct/BioGRID) [PMID 32296183]; GAD2 (IntAct/BioGRID) [PMID 32296183]; GGT6 (IntAct/BioGRID) [PMID 32296183]; GJB5 (IntAct/BioGRID) [PMID 32296183]; GJB6 (IntAct/BioGRID) [PMID 32296183]; GORASP2 (BioGRID) [PMID 35271311]; GPR37L1 (IntAct/BioGRID) [PMID 32296183]; GPSM3 (BioGRID) [PMID 32296183]; GRAMD2B (IntAct/BioGRID) [PMID 32296183]; HAVCR2 (IntAct/BioGRID) [PMID 32296183]; HCST (IntAct/BioGRID) [PMID 32296183]; HNRNPL (BioGRID) [PMID 28611215]; HSD17B11 (IntAct/BioGRID) [PMID 32296183]; ICAM3 (IntAct/BioGRID) [PMID 32296183].
SEC22A interacts with KCNJ2 (IntAct/BioGRID) [PMID 32296183]; LDAF1 (IntAct/BioGRID) [PMID 32296183]; LDLRAD1 (IntAct/BioGRID) [PMID 32296183]; LHFPL5 (IntAct/BioGRID) [PMID 32296183]; LMNA (BioGRID) [PMID 24623722]; LPAR6 (IntAct/BioGRID) [PMID 32296183]; LRRC25 (IntAct/BioGRID) [PMID 32296183]; LSMEM2 (IntAct/BioGRID) [PMID 32296183]; MCOLN1 (IntAct/BioGRID) [PMID 32296183]; MFF (IntAct/BioGRID) [PMID 32296183]; MGAT5B (BioGRID) [PMID 32296183]; MGST2 (IntAct/BioGRID) [PMID 32296183]; MIF (BioGRID) [PMID 33961781]; MINAR1 (IntAct/BioGRID) [PMID 32296183]; MS4A14 (IntAct/BioGRID) [PMID 32296183]; MS4A3 (IntAct/BioGRID) [PMID 32296183]; MS4A4A (IntAct/BioGRID) [PMID 32296183]; MSR1 (IntAct/BioGRID) [PMID 25416956, 31515488, 32296183]; NMRAL1 (BioGRID) [PMID 33961781]; OPRM1 (IntAct/BioGRID) [PMID 32296183]; PACC1 (IntAct/BioGRID) [PMID 32296183]; PCNA (IntAct/BioGRID) [PMID 26496610]; PEX12 (IntAct/BioGRID) [PMID 32296183]; PHB1 (IntAct/BioGRID) [PMID 32296183]; PLEKHA4 (BioGRID) [PMID 31091453].
SEC22A interacts with POU4F2 (BioGRID) [PMID 32296183]; PRNP (BioGRID) [PMID 36543142]; PTGES (IntAct/BioGRID) [PMID 32296183]; RAB18 (BioGRID) [PMID 37774976]; RASGRP4 (IntAct/BioGRID) [PMID 32296183]; RETREG3 (IntAct/BioGRID) [PMID 32296183]; RILPL1 (IntAct/BioGRID) [PMID 32296183]; RNASEK (IntAct/BioGRID) [PMID 32296183]; RNF144A (IntAct/BioGRID) [PMID 32296183]; RNF19B (IntAct/BioGRID) [PMID 32296183]; RNF4 (BioGRID) [PMID 29180619]; RNF5 (IntAct/BioGRID) [PMID 25416956]; SAR1A (IntAct/BioGRID) [PMID 32296183]; SCN3B (IntAct/BioGRID) [PMID 32296183]; SDHAF2 (IntAct/BioGRID) [PMID 32296183]; SFTPC (IntAct/BioGRID) [PMID 25416956, 32296183]; SLC14A2 (IntAct/BioGRID) [PMID 32296183]; SLC30A2 (IntAct/BioGRID) [PMID 32296183]; SLC35C2 (IntAct/BioGRID) [PMID 32296183]; SLC39A2 (IntAct/BioGRID) [PMID 32296183]; SMIM3 (IntAct/BioGRID) [PMID 32296183]; SPAG4 (IntAct/BioGRID) [PMID 32296183]; SPINT2 (BioGRID) [PMID 26186194, 33961781]; STMN4 (IntAct/BioGRID) [PMID 32296183]; STOML3 (IntAct/BioGRID) [PMID 32296183].
SEC22A interacts with STX1A (IntAct/BioGRID) [PMID 32296183]; STX2 (IntAct/BioGRID) [PMID 32296183]; STX4 (IntAct/BioGRID) [PMID 25416956, 32296183]; STX5 (BioGRID) [PMID 11927603]; SUSD3 (IntAct/BioGRID) [PMID 32296183]; SYNE4 (IntAct/BioGRID) [PMID 25416956]; TFR2 (IntAct/BioGRID) [PMID 32296183]; TLCD4 (IntAct/BioGRID) [PMID 32296183]; TMED10 (BioGRID) [PMID 35271311]; TMED9 (IntAct/BioGRID) [PMID 32296183]; TMEM106C (IntAct/BioGRID) [PMID 32296183]; TMEM174 (IntAct/BioGRID) [PMID 32296183]; TMEM237 (IntAct/BioGRID) [PMID 32296183]; TMEM45B (IntAct/BioGRID) [PMID 32296183]; TMEM52B (IntAct/BioGRID) [PMID 32296183]; TMEM71 (IntAct/BioGRID) [PMID 32296183]; TMEM79 (IntAct/BioGRID) [PMID 25416956, 31515488, 32296183]; TMIE (BioGRID) [PMID 32296183]; TMPRSS2 (IntAct/BioGRID) [PMID 32296183]; TNFSF14 (IntAct/BioGRID) [PMID 32296183]; TP53INP1 (IntAct/BioGRID) [PMID 32296183]; TRAT1 (IntAct/BioGRID) [PMID 32296183]; TRIM59 (IntAct/BioGRID) [PMID 32296183]; TYRP1 (IntAct/BioGRID) [PMID 32296183]; USO1 (BioGRID) [PMID 11927603].
SEC22A interacts with YIPF5 (BioGRID) [PMID 35271311]; ZFYVE27 (IntAct/BioGRID) [PMID 32296183].